GO term: NEDD8 activating enzyme activity
Species: Bos taurus
Database: Gene Ontology annotations
Description: Catalysis of the initiation of the NEDD8 (RUB1) conjugation cascade.
Identifier: GO:0019781
Synonyms: RUB1 activating enzyme activity
Parent terms: is a ubiquitin-like modifier activating enzyme activity
Aspect: molecular function
Evidence codes: IEA electronic annotation

Genes annotated directly (2):
- NAE1 (NEDD8 activating enzyme E1 subunit 1): contributes to, IEA | enables, IEA
- UBA3 (ubiquitin like modifier activating enzyme 3): enables, IEA
